Transcription factor: E(spl)m3-HLH (Enhancer of split m3, helix-loop-helix)
Species: Drosophila melanogaster
Database: TFLink, small-scale evidence

Targets (1):
- erm (earmuff): electrophoretic mobility shift assay [REDfly]; PMID 20965965, 28899667
